# Regulation of Insulin-like Growth Factor (IGF) transport and uptake by Insulin-like Growth Factor Binding Proteins (IGFBPs)

Organism: Homo sapiens
Source: Harmonizome dataset Reactome Pathways 2014
Set type: pathway

Genes (21):
- CTSG (cathepsin G)
- F2 (coagulation factor II, thrombin)
- GZMH (granzyme H)
- IGF1 (insulin like growth factor 1)
- IGF2 (insulin like growth factor 2)
- IGFALS (insulin like growth factor binding protein acid labile subunit)
- IGFBP1 (insulin like growth factor binding protein 1)
- IGFBP2 (insulin like growth factor binding protein 2)
- IGFBP3 (insulin like growth factor binding protein 3)
- IGFBP4 (insulin like growth factor binding protein 4)
- IGFBP5 (insulin like growth factor binding protein 5)
- IGFBP6 (insulin like growth factor binding protein 6)
- KLK1 (kallikrein 1)
- KLK13 (kallikrein related peptidase 13)
- KLK2 (kallikrein related peptidase 2)
- KLK3 (kallikrein related peptidase 3)
- MMP1 (matrix metallopeptidase 1)
- MMP2 (matrix metallopeptidase 2)
- PAPPA (pappalysin 1)
- PAPPA2 (pappalysin 2)
- PLG (plasminogen)

Link: http://www.reactome.org/PathwayBrowser/#/R-HSA-381426
